RQC-trigger complex
Arabidopsis thaliana, Gene Ontology annotations

A ribosome disassembly complex which dissociates stalled ribsome subunits as part of the ribosome quality control pathway. RQT complex is composed of a RNA helicase-family protein yeast Rqt2 (human ASCC3), a ubiquitin-binding protein yeast Rqt3, (human ASCC2), and Rqt4 (human TRIP4). The human complex has an additional component protein ASCC1 and can act as a transcriptional coactivator by interacting with transcription factors such as NF-kappa B.

Identifier: GO:0180022
Synonyms: activating signal cointegrator 1 complex; ASC-1 complex; RQT complex
Parent terms: is a protein-containing complex
Aspect: cellular component
Evidence codes: IBA biological aspect of ancestor; IEA electronic annotation

Genes annotated directly (1):
- AT3G47610 (transcription regulator/ zinc ion binding protein): part of, IEA; IBA
